# intermittent explosive disorder

Organism: Mus musculus
Source: Alliance of Genome Resources disease annotations
Evidence codes: IEA electronic annotation

An impulse control disorder that involves the episodic inability to control violent impulses with a disproportionate degree of aggressiveness.

Associated genes (1):
- Comt (catechol-O-methyltransferase): implicated via orthology, IEA based on COMT (Hsa)

Identifier: DOID:12401
Synonyms: explosive personality disorder
Parent terms: is a impulse control disorder
